combined oxidative phosphorylation deficiency 47
Danio rerio, Alliance of Genome Resources disease annotations

A combined oxidative phosphorylation deficiency that has material basis in homozygous or compound heterozygous mutation in the MRPS28 gene on chromosome 8q21.13.

Identifier: DOID:0112114
Synonyms: COXPD47
Parent terms: is a autosomal recessive disease; is a combined oxidative phosphorylation deficiency
Evidence codes: IEA electronic annotation

Associated genes (1):
- mrps28 (mitochondrial ribosomal protein S28): implicated via orthology, IEA based on MRPS28 (Hsa)
